# ASTHMA OR ALLERGIC DISEASE (PLEIOTROPY)

Organism: Homo sapiens
Source: Enrichr library GWAS Catalog 2025
Set type: genes mapped to variants associated with a trait
Resource: https://www.ebi.ac.uk/gwas

Genes (149):
ADAD1, ALG9, ARFRP1, BLTP1, BTG4, CAPSL, CCNI2, CD247, CDK2, CFAP68, CLEC16A, CRCT1, CRNN, D2HGDH, DEXI, EMSY, ERBB2, ERBB3, EVI5, FAM114A1, FDXACB1, FLG, FLG2, GAL3ST2, GATA3,
GLDC, GRB7, GSDMA, GSDMB, HLA-DOB, HLA-DQA1, HLA-DQA2, HLA-DQB1, HLA-DQB2, HLA-DRB1, HOATZ, HRNR, IKZF3, IKZF4, IL13, IL18R1, IL18RAP, IL1R1, IL2, IL21, IL2RA, IL33, IL33R, IL36R, IL4,
IL7R, IRF1, ITGB8, KIF3A, KPLCE, KRT222, KRT24, LAYN, LCE1A, LCE1B, LCE1C, LCE1D, LCE2A, LCE2B, LCE2C, LCE2D, LCE3A, LCE3B, LCE3C, LCE3D, LCE3E, LCE4A, LCE5A, LCE6A, LIME1,
LRRC3C, MIEN1, MYO1A, NAB2, NEMP1, NRROS, ORMDL3, P4HA2, PA2G4, PDLIM4, PGAP3, PNMT, PPP2R1B, RAB5B, RAD50, RAD51B, RBM17, RDH16, RERE, RPL41, RPS26, RPTN, RTEL1, RUNX3, S100A11,
SDR9C7, SEPTIN8, SIK2, SLC22A4, SLC22A5, SLC25A46, SLC2A4RG, SLC7A10, SLC9A2, SLC9A4, SMAD3, SMARCE1, SMCP, SPEF2, SPRR1A, SPRR1B, SPRR2A, SPRR2B, SPRR2D, SPRR2E, SPRR2F, SPRR3, SPRR4, STARD3, STAT6,
STMN3, SUOX, TAC3, TAP2, TCAP, TCHH, TCHHL1, THAP12, TLR1, TLR10, TLR6, TMEM232, TNFRSF6B, TPD52L3, TSLP, UGT3A1, UHRF2, ZBTB10, ZBTB39, ZBTB46, ZC3H10, ZGPAT, ZNF217, ZPBP2
